GO term: potassium ion transport
Species: Candida tropicalis MYA-3404
Database: Gene Ontology annotations
Description: The directed movement of potassium ions (K+) into, out of or within a cell, or between cells, by means of some agent such as a transporter or pore.
Identifier: GO:0006813
Synonyms: cellular potassium ion transport
Parent terms: is a metal ion transport
Child terms with annotated genes: potassium ion transmembrane transport (4)
Aspect: biological process
Evidence codes: IEA electronic annotation

Genes annotated directly (3):
- CNH1 (Cnh1p): acts upstream of or within, IEA
- TOK1 (Tok1p): acts upstream of or within, IEA
- WAL1 (actin-binding protein): acts upstream of or within, IEA

Further genes annotated to more specific terms (2):
HAK1, TRK1
